Set: Intravenous leiomyomatosis
Species: Homo sapiens
Database: Enrichr library Rare Diseases AutoRIF Gene Lists
Set type: genes associated with a disease
Resource: https://amp.pharm.mssm.edu/geneshot/

Genes (213):
POLE BRCA1 ITCH HPRT1 CYP1A1 LCT PIP RB1 PALM SMARCA2 COMT IVL ELOC MITF VCL MED12 FOXM1 ALK SDHC PCNA HMGA2 PTCH2 SELL BAD EGF
ASL PYGM TG MCC LHCGR MDM2 PLD5 EBAG9 CYP2A13 THBS1 KLK2 MSH2 E2F2 MEST ACTA2 KEAP1 STRN RGS7 COL4A1 CD44 HEBP1 TP53 RASSF1 SRF SHH
NMS MTOR COL4A2 CARMIL2 SMARCC1 MYH11 PDE11A EML4 PTEN LMX1B CA9 NDRG4 MYLK CD63 UCHL1 BCR OXT GPX4 DCC ADCYAP1 SLC4A3 SDHA TFE3 CHML ACVR1
ITGA4 IGF1R LPL VHL TRH GALE PDGFB CAST CTNNB1 LDHA ANG MSC COL4A6 EFS SIRT1 PGP DROSHA PIK3R3 IDH1 CD163 PRCC SDHD SMS FHIT PBRM1
MAL SETD2 RARA MSMB NF1 CGA JUNB GAPDH TGFB1 FAH HOXB13 SLC2A1 NFE2L2 GNAS MALL COL4A5 TSC2 SMARCB1 HMOX1 PGAM5 ANO1 PDE8B HIRA JDP2 GAL
COL4A4 TTF1 OPN3 SPINK1 REN FAU BNIP3 NODAL WT1 COL4A3 CDK4 MYC PDGFRB CYP17A1 MEN1 ADA HRC TOP2A FES SRI MPL LAT KLK3 VEGFA BAP1
TRPS1 CYP19A1 GAN RHO MMUT KMO POR NPY ARID1A MSN MAP1LC3C KIT CDKN1A OSCAR PTPN12 PDGFRA CCL2 FGF2 FH BRCA2 PRKAR1A SMARCA4 C2 NF2 NPS
NR2F2 MARCO TANK CHEK2 CD34 FOS CD80 C3 TBK1 ACO2 PGLS DICER1 EXO1 CD99 G6PD FLCN SHBG SDHB IGF2 MKI67 HP PAX8 TPM3 CUL3 KPNA6
GRB2 ATM TSC1 VIP ABL1 TFEB TET1 CDC73 PRL HIF1A FAP EPCAM GHRH
